OLIG3 (Homo sapiens): relations recorded in curated interaction databases

OLIG3 interacts with AP1M1 (IntAct/BioGRID) [PMID 32296183]; ARID5A (IntAct/BioGRID) [PMID 32296183]; ATN1 (IntAct/BioGRID) [PMID 32296183]; BYSL (IntAct/BioGRID) [PMID 25416956]; CADPS (BioGRID) [PMID 32296183]; CARD10 (IntAct/BioGRID) [PMID 32296183]; CYSRT1 (IntAct/BioGRID) [PMID 32296183]; DMWD (IntAct) [PMID 32814053]; HMG20A (IntAct/BioGRID) [PMID 32296183]; KRT86 (IntAct/BioGRID) [PMID 32296183]; KRTAP1-1 (IntAct/BioGRID) [PMID 32296183]; KRTAP10-8 (IntAct/BioGRID) [PMID 32296183]; KRTAP11-1 (IntAct/BioGRID) [PMID 32296183]; KRTAP19-2 (IntAct/BioGRID) [PMID 32296183]; KRTAP19-5 (IntAct/BioGRID) [PMID 32296183]; KRTAP3-2 (IntAct/BioGRID) [PMID 32296183]; KRTAP3-3 (IntAct/BioGRID) [PMID 32296183]; KRTAP6-1 (IntAct/BioGRID) [PMID 32296183]; KRTAP6-2 (IntAct/BioGRID) [PMID 32296183]; KRTAP6-3 (BioGRID) [PMID 32296183]; KRTAP9-8 (IntAct/BioGRID) [PMID 32296183]; MDFI (IntAct/BioGRID) [PMID 25416956, 32296183]; MFAP1 (IntAct/BioGRID) [PMID 32296183]; PLAGL2 (IntAct/BioGRID) [PMID 32296183]; PROP1 (IntAct/BioGRID) [PMID 32296183].
OLIG3 interacts with RUNX1 (IntAct/BioGRID) [PMID 32296183]; SPRED1 (IntAct) [PMID 32814053]; TCF12 (BioGRID/HPRD) [PMID 14516699]; TLE5 (IntAct/BioGRID) [PMID 25416956, 32296183]; TRAF1 (IntAct/BioGRID) [PMID 21516116, 25416956, 32296183]; WWOX (IntAct/BioGRID) [PMID 32296183].